Organism: Mus musculus
Source: CellMarker 2.0
Tissue: Heart
Condition: normal

Marker genes (3):
- Ccr2 (C-C motif chemokine receptor 2): experiment (PMID 33550817)
- Il1b (interleukin 1 beta): experiment (PMID 33550817)
- Ly6c2 (lymphocyte antigen 6 family memberC2): experiment (PMID 33550817)

Cell type: M1-like macrophage, Heart
Papers: MicroRNA-21-Dependent Macrophage-to-Fibroblast Signaling Determines the Cardiac Response to Pressure Overload. Circulation 2021 (PMID 33550817)
